Relations of Homo sapiens RPP38 in curated interaction databases, through Pathway Commons

RPP38 interacts with ABL1 (IntAct) [PMID 17474147]; AKR7L (BioGRID) [PMID 33961781]; ASPM (IntAct/BioGRID) [PMID 26496610]; ATL2 (IntAct/BioGRID) [PMID 26496610]; C18orf21 (IntAct/BioGRID) [PMID 28514442, 33961781]; CASQ2 (BioGRID) [PMID 26186194]; CAST (BioGRID) [PMID 22863883]; CBX6 (BioGRID) [PMID 33961781]; CDC23 (IntAct/BioGRID) [PMID 26496610]; CDKN2A (BioGRID) [PMID 22863883]; CEP164 (IntAct/BioGRID) [PMID 26638075]; CPSF1 (IntAct/BioGRID) [PMID 30021884]; CRK (IntAct) [PMID 17474147]; CTR9 (IntAct/BioGRID) [PMID 26496610]; DDRGK1 (BioGRID) [PMID 32807901]; DDX23 (BioGRID) [PMID 34079125]; DDX24 (BioGRID) [PMID 35864588]; ESR1 (IntAct/BioGRID) [PMID 31527615]; ESR2 (BioGRID) [PMID 29509190]; FYN (IntAct) [PMID 17474147]; GATA4 (BioGRID) [PMID 35182466]; GLMP (IntAct/BioGRID) [PMID 28514442]; GRB2 (IntAct) [PMID 17474147]; H4C1 (BioGRID) [PMID 30804502]; H4C11 (BioGRID) [PMID 30804502].
RPP38 interacts with H4C12 (BioGRID) [PMID 30804502]; H4C13 (BioGRID) [PMID 30804502]; H4C14 (BioGRID) [PMID 30804502]; H4C15 (BioGRID) [PMID 30804502]; H4C16 (BioGRID) [PMID 30804502]; H4C2 (BioGRID) [PMID 30804502]; H4C3 (BioGRID) [PMID 30804502]; H4C4 (BioGRID) [PMID 30804502]; H4C5 (BioGRID) [PMID 30804502]; H4C6 (BioGRID) [PMID 30804502]; H4C8 (BioGRID) [PMID 30804502]; H4C9 (BioGRID) [PMID 30804502]; HDGF (BioGRID) [PMID 21907836]; HDLBP (BioGRID) [PMID 36244648]; HNRNPU (IntAct/BioGRID) [PMID 26496610]; IFT27 (BioGRID) [PMID 33961781]; ING4 (IntAct/BioGRID) [PMID 26496610]; LARP7 (BioGRID) [PMID 29845934]; LRRK2 (IntAct) [PMID 31046837]; MAPT (IntAct) [PMID 35063084]; MKI67 (IntAct/BioGRID) [PMID 26949251]; MOB3C (BioGRID) [PMID 37536630]; MYC (BioGRID) [PMID 29467282, 35013218]; MYCN (BioGRID) [PMID 35013218]; NCK1 (IntAct) [PMID 17474147].
RPP38 interacts with NCSTN (IntAct/BioGRID) [PMID 26496610]; NEPRO (BioGRID) [PMID 26472760, 33961781]; NPM1 (IntAct/BioGRID) [PMID 26186194, 28514442, 33961781]; NPM3 (BioGRID) [PMID 33961781]; NR2C2 (IntAct/BioGRID) [PMID 26496610]; NUP43 (BioGRID) [PMID 37689310]; PALM2AKAP2 (BioGRID) [PMID 22863883]; PCGF6 (BioGRID) [PMID 26186194]; POP1 (BIND/IntAct/BioGRID/HPRD) [PMID 11455963, 15096576, 24778252, 30454648, 35831314]; POP4 (BIND/IntAct/BioGRID/HPRD) [PMID 11455963, 15096576, 26186194, 28514442, 30454648, 33961781 and 1 more]; POP5 (IntAct/BioGRID) [PMID 30454648, 33961781]; POP7 (IntAct/BioGRID/HPRD) [PMID 9630247, 30454648, 33961781]; PRMT1 (BioGRID) [PMID 34728620]; PSMA1 (BioGRID) [PMID 22863883]; PSMA4 (BioGRID) [PMID 22863883]; PSMA5 (BioGRID) [PMID 22863883]; PSMA6 (BioGRID) [PMID 22863883]; PSMB1 (BioGRID) [PMID 22863883]; PSMB4 (BioGRID) [PMID 22863883]; PSMB5 (BioGRID) [PMID 22863883]; PSMB8 (BioGRID) [PMID 22863883]; PTEN (BioGRID) [PMID 31685992]; RAF1 (BioGRID) [PMID 36244648]; RAMP2 (BioGRID) [PMID 33961781]; RARA (BioGRID) [PMID 26186194, 28514442, 33961781].
RPP38 interacts with RBM4 (IntAct/BioGRID) [PMID 28514442]; RBM4B (IntAct/BioGRID) [PMID 26186194, 28514442, 33961781]; RECQL4 (BioGRID) [PMID 29229926]; RNF113A (BioGRID) [PMID 35819319]; RPL31 (BioGRID) [PMID 34079125]; RPP14 (IntAct/BioGRID/HPRD) [PMID 11455963, 30454648, 33961781]; RPP21 (IntAct/BioGRID/HPRD) [PMID 11455963, 28514442, 30454648, 33961781]; RPP25 (IntAct/BioGRID/HPRD) [PMID 15096576, 26186194, 28514442, 30454648, 33961781, 35831314]; RPP25L (BioGRID) [PMID 33961781]; RPP30 (IntAct/BioGRID/HPRD) [PMID 9630247, 28514442, 30454648, 33961781, 35831314]; RPP40 (IntAct/BioGRID/HPRD) [PMID 9630247, 30454648, 35831314]; RPS6 (BioGRID) [PMID 34079125]; SIAE (BioGRID) [PMID 26186194]; SNRNP40 (BioGRID) [PMID 37689310]; SP110 (BioGRID) [PMID 31753913]; SPACA1 (BioGRID) [PMID 26186194]; SQSTM1 (BioGRID) [PMID 33545068]; SRC (IntAct) [PMID 17474147]; SSB (BioGRID) [PMID 35271311]; STAU1 (BioGRID) [PMID 36232890]; SURF6 (BioGRID) [PMID 33961781]; TENT4B (BioGRID) [PMID 26496610]; TERF2IP (BioGRID) [PMID 34079125]; TNIP2 (BioGRID) [PMID 27609421]; TOR1AIP2 (IntAct/BioGRID) [PMID 28514442].
RPP38 interacts with VASP (BioGRID) [PMID 22863883]; VSIG4 (BioGRID) [PMID 26186194, 33961781]; ZNF330 (BioGRID) [PMID 34079125]; ZNG1A (BioGRID) [PMID 26186194]; ZRANB1 (BioGRID) [PMID 35944360].
RPP38 is in a complex with POP1 (IntAct/CORUM) [PMID 14681455, 15096576, 16723659, 30454648, 33571640, 34638646]; POP4 (IntAct/CORUM) [PMID 14681455, 15096576, 16723659, 30454648, 33571640, 34638646]; POP5 (IntAct/CORUM) [PMID 14681455, 15096576, 16723659, 30454648, 33571640, 34638646]; POP7 (IntAct/CORUM) [PMID 14681455, 15096576, 16723659, 30454648, 33571640, 34638646]; RPP14 (IntAct/CORUM) [PMID 14681455, 15096576, 16723659, 30454648, 34638646]; RPP21 (IntAct/CORUM) [PMID 14681455, 15096576, 16723659, 30454648, 34638646]; RPP25 (IntAct/CORUM) [PMID 14681455, 15096576, 16723659, 30454648, 33571640, 34638646]; RPP30 (IntAct/CORUM) [PMID 14681455, 15096576, 16723659, 30454648, 33571640, 34638646]; RPP40 (IntAct/CORUM) [PMID 14681455, 15096576, 16723659, 30454648, 33571640, 34638646].